Organism: Mus musculus
Source: miEAA, NPInter mature

microRNAs (2):
- mmu-miR-6240
- mmu-miR-96-5p

microRNA set: Tpi1
